Relations of Homo sapiens STX4 in curated interaction databases, through Pathway Commons

STX4 interacts with AAGAB (IntAct/BioGRID) [PMID 26186194, 28514442, 33961781]; ABCC1 (BioGRID) [PMID 22939629]; ABI1 (BioGRID) [PMID 34079125]; ABI2 (IntAct/BioGRID) [PMID 32296183]; ACBD3 (BioGRID) [PMID 34079125]; ACSL3 (BioGRID) [PMID 34079125]; ACTB (HPRD) [PMID 12435603]; ADAM10 (IntAct) [PMID 26686862]; ADCY9 (BioGRID) [PMID 34079125]; ADGRL2 (BioGRID) [PMID 34079125]; ALDH3A2 (BioGRID) [PMID 34079125]; ANK3 (BioGRID) [PMID 34079125]; ANKLE2 (BioGRID) [PMID 34079125]; ANKRD26 (BioGRID) [PMID 34079125]; ANKRD46 (IntAct/BioGRID) [PMID 32296183]; ANO6 (BioGRID) [PMID 34079125]; ANXA3 (BioGRID) [PMID 22939629]; APBB1 (BioGRID) [PMID 34079125]; APBB2 (BioGRID) [PMID 34079125]; APC (BioGRID) [PMID 34079125]; APLP2 (BioGRID) [PMID 34079125]; APOA1 (IntAct) [PMID 34706264]; APP (BioGRID) [PMID 34079125]; ARF1 (BioGRID) [PMID 34079125]; ARFGAP2 (BioGRID) [PMID 34079125].
STX4 interacts with ARFGAP3 (BioGRID) [PMID 34079125]; ARHGAP1 (BioGRID) [PMID 34079125]; ASPH (IntAct/BioGRID) [PMID 28514442, 33961781]; ATF6 (BioGRID) [PMID 34079125]; ATL1 (BioGRID) [PMID 34079125]; ATP1A1 (BioGRID) [PMID 34079125]; ATP1B1 (BioGRID) [PMID 33961781]; ATP2B1 (BioGRID) [PMID 34079125]; AUP1 (BioGRID) [PMID 34079125]; BASP1 (BioGRID) [PMID 34079125]; BCAP31 (BioGRID) [PMID 34079125]; BET1 (IntAct/BioGRID) [PMID 25416956, 32296183]; BSG (BioGRID) [PMID 34079125]; C1orf43 (BioGRID) [PMID 34079125]; CACHD1 (BioGRID) [PMID 34079125]; CALM1 (BioGRID) [PMID 35271311]; CALM2 (BioGRID) [PMID 35271311]; CALM3 (BioGRID) [PMID 35271311]; CAMLG (BioGRID) [PMID 34079125]; CANX (BioGRID) [PMID 34079125]; CBARP (BioGRID) [PMID 34079125]; CC2D1A (BioGRID) [PMID 34079125]; CCDC22 (BioGRID) [PMID 34079125]; CCDC47 (BioGRID) [PMID 34079125]; CCDC8 (BioGRID) [PMID 24711643].
STX4 interacts with CCDC88A (BioGRID) [PMID 34079125]; CD81 (IntAct) [PMID 32900848]; CD9 (IntAct) [PMID 26686862]; CD99 (BioGRID) [PMID 34079125]; CDC42 (BioGRID) [PMID 31871319]; CDC42BPA (BioGRID) [PMID 34079125]; CDCA3 (BioGRID) [PMID 34079125]; CDH1 (BioGRID) [PMID 25468996]; CDK5RAP3 (BioGRID) [PMID 34079125]; CDKAL1 (BioGRID) [PMID 34079125]; CELSR2 (BioGRID) [PMID 34079125]; CENPM (BioGRID) [PMID 33961781]; CFTR (IntAct) [PMID 36012204]; CHMP7 (BioGRID) [PMID 34079125]; CISD2 (BioGRID) [PMID 34079125]; CKAP4 (BioGRID) [PMID 34079125]; CLCC1 (BioGRID) [PMID 34079125]; CLCN7 (BioGRID) [PMID 34079125]; CLMN (BioGRID) [PMID 34079125]; CNNM3 (BioGRID) [PMID 34079125]; COG5 (IntAct/BioGRID) [PMID 28514442]; COPA (BioGRID) [PMID 34079125]; COPB2 (BioGRID) [PMID 34079125]; CPD (BioGRID) [PMID 34079125]; CTIF (BioGRID) [PMID 35831314].
STX4 interacts with CTNND1 (BioGRID) [PMID 34079125]; CXADR (BioGRID) [PMID 34079125]; CYBRD1 (IntAct/BioGRID) [PMID 21516116, 25416956, 25910212]; DDRGK1 (BioGRID) [PMID 34079125]; DHCR7 (BioGRID) [PMID 34079125]; DLG1 (BioGRID/HPRD) [PMID 18793635, 34079125]; DLG5 (BioGRID) [PMID 34079125]; DNAJC1 (BioGRID) [PMID 34079125]; DNAJC5 (BioGRID) [PMID 29997244]; DPAGT1 (IntAct/BioGRID) [PMID 28514442]; DSC2 (BioGRID) [PMID 34079125]; DSC3 (BioGRID) [PMID 34079125]; DSG2 (BioGRID) [PMID 34079125]; DTNA (BioGRID) [PMID 34079125]; E2F4 (BioGRID) [PMID 35253629]; EFNB1 (BioGRID) [PMID 34079125]; EFNB2 (BioGRID) [PMID 34079125]; EFR3B (BioGRID) [PMID 34079125]; EGFR (BioGRID) [PMID 34079125]; EHBP1 (BioGRID) [PMID 34079125]; EIF2AK3 (BioGRID) [PMID 34079125]; ELOVL2 (BioGRID) [PMID 34079125]; EMC8 (BioGRID) [PMID 34079125]; EMD (IntAct/BioGRID) [PMID 25910212, 34079125]; EPB41L5 (BioGRID) [PMID 34079125].
STX4 interacts with EPHA2 (BioGRID) [PMID 34079125]; ERBIN (BioGRID) [PMID 34079125]; ESYT1 (BioGRID) [PMID 34079125]; ESYT2 (BioGRID) [PMID 34079125]; FAF2 (BioGRID) [PMID 34079125]; FAM131B (BioGRID) [PMID 34079125]; FAM135A (BioGRID) [PMID 34079125]; FAM171B (BioGRID) [PMID 34079125]; FAM83B (BioGRID) [PMID 34079125]; FAM91A1 (BioGRID) [PMID 34079125]; FAXDC2 (IntAct/BioGRID) [PMID 32296183]; FBXW10 (HPRD) [PMID 10194441]; FERMT2 (BioGRID) [PMID 34079125]; FKBP8 (BioGRID) [PMID 34079125]; FLOT2 (BioGRID) [PMID 34079125]; FN1 (IntAct/BioGRID) [PMID 19738201]; FNDC3A (BioGRID) [PMID 34079125]; FRS2 (BioGRID) [PMID 34079125]; FSD1 (BioGRID) [PMID 34079125]; GAB1 (BioGRID) [PMID 34079125]; GIMAP5 (IntAct/BioGRID) [PMID 25416956]; GJA1 (BioGRID) [PMID 34079125]; GJC1 (BioGRID) [PMID 34079125]; GOLGA3 (BioGRID) [PMID 34079125]; GOLGA4 (BioGRID) [PMID 34079125].
STX4 interacts with GOLGA5 (BioGRID) [PMID 34079125]; GOLGB1 (BioGRID) [PMID 34079125]; GOPC (BioGRID) [PMID 34079125]; GORASP2 (BioGRID) [PMID 34079125]; GOSR2 (IntAct/BioGRID) [PMID 25416956, 32296183]; GPAT3 (BioGRID) [PMID 34079125]; GPAT4 (BioGRID) [PMID 34079125]; GPR141 (IntAct/BioGRID) [PMID 28514442, 33961781]; GPR152 (IntAct/BioGRID) [PMID 32296183]; GPRC5B (IntAct/BioGRID) [PMID 28514442]; GPRC5D (BioGRID) [PMID 33961781]; GPRIN1 (BioGRID) [PMID 34079125]; GRAMD1A (BioGRID) [PMID 34079125]; GRIPAP1 (BioGRID) [PMID 34079125]; HECTD1 (BioGRID) [PMID 34079125]; HLA-A (BioGRID) [PMID 34079125]; HLA-C (BioGRID) [PMID 34079125]; HMOX2 (BioGRID) [PMID 34079125]; HRAS (BioGRID) [PMID 30639242]; IFNGR1 (BioGRID) [PMID 34079125]; IGF2R (BioGRID) [PMID 34079125]; INF2 (BioGRID) [PMID 34079125]; IPPK (IntAct/BioGRID) [PMID 28514442, 33961781]; IRS4 (BioGRID) [PMID 34079125]; ITGB1 (BioGRID) [PMID 34079125].
STX4 interacts with ITM2B (BioGRID) [PMID 34079125]; ITM2C (BioGRID) [PMID 34079125]; ITPR3 (BioGRID) [PMID 34079125]; ITPRID2 (BioGRID) [PMID 34079125]; ITSN2 (BioGRID) [PMID 22558309]; JAG2 (BioGRID) [PMID 34079125]; JPH1 (BioGRID) [PMID 34079125]; JUP (BioGRID) [PMID 34079125]; KCNQ5 (BioGRID) [PMID 34079125]; KIDINS220 (BioGRID) [PMID 34079125]; KIRREL1 (BioGRID) [PMID 34079125]; KRAS (BioGRID) [PMID 34079125]; KTN1 (BioGRID) [PMID 34079125]; LARS1 (BioGRID) [PMID 34079125]; LBR (BioGRID) [PMID 34079125]; LEMD3 (BioGRID) [PMID 34079125]; LIFR (BioGRID) [PMID 34079125]; LLGL1 (BioGRID/HPRD) [PMID 18793635, 34079125]; LMNA (BioGRID) [PMID 24623722]; LMNB1 (BioGRID) [PMID 34079125]; LNPEP (BioGRID) [PMID 34079125]; LNPK (BioGRID) [PMID 34079125]; LPAR1 (BioGRID) [PMID 33961781]; LRIG2 (BioGRID) [PMID 34079125]; LRIG3 (BioGRID) [PMID 34079125].
STX4 interacts with LRRC59 (BioGRID) [PMID 34079125]; LSG1 (BioGRID) [PMID 34079125]; LSR (BioGRID) [PMID 34079125]; LZTS2 (BioGRID) [PMID 34079125]; MACO1 (BioGRID) [PMID 34079125]; MALL (BioGRID) [PMID 33961781]; MAP4K4 (BioGRID) [PMID 34079125]; MARCKSL1 (BioGRID) [PMID 34079125]; MARK2 (BioGRID) [PMID 34079125]; MARK3 (BioGRID) [PMID 34079125]; MB21D2 (BioGRID) [PMID 34079125]; MCAM (BioGRID) [PMID 34079125]; MIA3 (BioGRID) [PMID 34079125]; MICAL3 (BioGRID) [PMID 34079125]; MPZL1 (BioGRID) [PMID 34079125]; MTDH (BioGRID) [PMID 34079125]; MXRA7 (BioGRID) [PMID 34079125]; NAPA (IntAct/BioGRID/HPRD) [PMID 8973549, 16189514, 30833792, 33961781, 35271311]; NAPB (IntAct/BioGRID) [PMID 25416956, 32296183]; NAV1 (BioGRID) [PMID 34079125]; NBAS (BioGRID) [PMID 34079125]; NBR1 (BioGRID) [PMID 34079125]; NDC1 (BioGRID) [PMID 34079125]; NDRG1 (BioGRID) [PMID 34079125]; NDUFB9 (BioGRID) [PMID 22939629].
STX4 interacts with NECTIN2 (BioGRID) [PMID 34079125]; NEO1 (BioGRID) [PMID 34079125]; NFXL1 (BioGRID) [PMID 34079125]; NIBAN2 (BioGRID) [PMID 34079125]; NOTCH1 (BioGRID) [PMID 34079125]; NOTCH2 (BioGRID) [PMID 34079125]; NRSN1 (BioGRID) [PMID 33961781]; NSDHL (BioGRID) [PMID 34079125]; NSF (BioGRID/HPRD) [PMID 8973549, 34079125]; NSFL1C (BioGRID) [PMID 34079125]; NUMB (BioGRID) [PMID 34079125]; NUP133 (BioGRID) [PMID 34079125]; NUP155 (BioGRID) [PMID 34079125]; OCLN (BioGRID) [PMID 34079125]; OSBPL11 (BioGRID) [PMID 34079125]; OSBPL8 (BioGRID) [PMID 34079125]; PALM2AKAP2 (BioGRID) [PMID 34079125]; PARD3 (BioGRID) [PMID 34079125]; PCDH7 (BioGRID) [PMID 34079125]; PDXDC1 (BioGRID) [PMID 34079125]; PDZD8 (BioGRID) [PMID 34079125]; PEAK1 (BioGRID) [PMID 34079125]; PGRMC1 (BioGRID) [PMID 34079125]; PGRMC2 (BioGRID) [PMID 34079125]; PHACTR4 (BioGRID) [PMID 34079125].
STX4 interacts with PKHD1 (BioGRID) [PMID 34079125]; PKMYT1 (BioGRID) [PMID 34079125]; PKP4 (BioGRID) [PMID 34079125]; PLD3 (BioGRID) [PMID 34079125]; PLEKHA1 (BioGRID) [PMID 34079125]; PLEKHA5 (BioGRID) [PMID 34079125]; PLP1 (IntAct/BioGRID) [PMID 32296183]; PLPPR1 (IntAct/BioGRID) [PMID 26186194, 28514442, 33961781]; PMAIP1 (BioGRID) [PMID 32913203]; POR (BioGRID) [PMID 34079125]; PPFIBP1 (BioGRID) [PMID 34079125]; PPP1R13B (BioGRID) [PMID 34079125]; PREB (BioGRID) [PMID 34079125]; PSMA3 (IntAct/BioGRID) [PMID 25416956]; PTP4A2 (BioGRID) [PMID 36300783]; PTPN1 (BioGRID) [PMID 34079125]; RAB11A (HPRD) [PMID 12435603]; RAB3GAP1 (BioGRID) [PMID 34079125]; RAB3GAP2 (BioGRID) [PMID 34079125]; RAB4A (BioGRID/HPRD) [PMID 11063739]; RAB5A (BioGRID/HPRD) [PMID 11884531]; RAC1 (BioGRID) [PMID 31871319]; RAC2 (BioGRID) [PMID 31871319]; RAC3 (BioGRID) [PMID 31871319]; RAI14 (BioGRID) [PMID 34079125].
STX4 interacts with RAMP3 (BioGRID) [PMID 33961781]; RETREG1 (BioGRID) [PMID 34079125]; RHOA (BioGRID) [PMID 31871319]; RHOB (BioGRID) [PMID 31871319]; RHOD (BioGRID) [PMID 31871319]; RHOJ (BioGRID) [PMID 31871319]; RHOQ (BioGRID) [PMID 31871319]; RICTOR (BioGRID) [PMID 34079125]; RINT1 (BioGRID) [PMID 34079125]; RNF11 (IntAct/BioGRID) [PMID 28514442]; RNF4 (IntAct/BioGRID) [PMID 29180619, 32296183]; ROBO1 (BioGRID) [PMID 34079125]; ROR2 (BioGRID) [PMID 34079125]; RPS27A (BioGRID) [PMID 34079125]; RTN1 (BioGRID) [PMID 34079125]; RTN3 (BioGRID) [PMID 34079125]; RTN4 (BioGRID) [PMID 34079125]; SCAMP1 (BioGRID) [PMID 34079125]; SCAMP3 (BioGRID) [PMID 34079125]; SCAMP5 (IntAct) [PMID 19234194]; SCFD1 (BioGRID) [PMID 34079125]; SCGN (IntAct/BioGRID) [PMID 26186194, 28514442, 33961781]; SCRIB (BioGRID/HPRD) [PMID 18793635, 34079125]; SEC16A (BioGRID) [PMID 34079125]; SEC22A (IntAct/BioGRID) [PMID 25416956, 32296183].
STX4 interacts with SEC22B (IntAct/BioGRID) [PMID 22153078, 32296183, 34079125]; SEC24B (BioGRID) [PMID 34079125]; SEC63 (BioGRID) [PMID 34079125]; SEMA4C (BioGRID) [PMID 34079125]; SEMA6A (BioGRID) [PMID 34079125]; SENP2 (BioGRID) [PMID 34079125]; SEPTIN5 (BioGRID/HPRD) [PMID 11880646]; SERP1 (IntAct/BioGRID) [PMID 32296183]; SGPL1 (IntAct/BioGRID) [PMID 32296183]; SH3GLB2 (BioGRID) [PMID 30217970]; SHB (BioGRID) [PMID 34079125]; SLC12A2 (BioGRID) [PMID 34079125]; SLC12A6 (BioGRID) [PMID 34079125]; SLC12A7 (BioGRID) [PMID 34079125]; SLC16A1 (BioGRID) [PMID 35271311]; SLC19A1 (BioGRID) [PMID 34079125]; SLC1A5 (BioGRID) [PMID 34079125, 35271311]; SLC20A2 (BioGRID) [PMID 34079125]; SLC25A10 (BioGRID) [PMID 22939629]; SLC29A1 (BioGRID) [PMID 34079125]; SLC33A1 (BioGRID) [PMID 34079125]; SLC38A1 (BioGRID) [PMID 34079125]; SLC38A2 (BioGRID) [PMID 34079125]; SLC39A10 (BioGRID) [PMID 34079125]; SLC39A14 (BioGRID) [PMID 34079125].
STX4 interacts with SLC39A6 (BioGRID) [PMID 34079125]; SLC39A8 (IntAct/BioGRID) [PMID 28514442]; SLC3A2 (BioGRID) [PMID 34079125]; SLC4A2 (BioGRID) [PMID 34079125]; SLC4A7 (BioGRID) [PMID 34079125]; SLC6A15 (BioGRID) [PMID 34079125]; SLC6A6 (BioGRID) [PMID 34079125]; SLC6A8 (BioGRID) [PMID 34079125]; SLC7A1 (IntAct/BioGRID) [PMID 28514442, 33961781]; SLC7A2 (BioGRID) [PMID 34079125]; SLC7A5 (BioGRID) [PMID 34079125]; SLC9A1 (BioGRID) [PMID 34079125]; SLMAP (BioGRID) [PMID 34079125]; SMCR8 (BioGRID) [PMID 34079125]; SMPD4 (BioGRID) [PMID 34079125]; SNAP23 (BioGRID/HPRD) [PMID 8663154, 9168999, 9852078, 10713150, 10820264, 12556468 and 5 more]; SNAP25 (BioGRID/HPRD) [PMID 8663154, 8760387, 9168999, 9852078, 10194441]; SNAP29 (BioGRID) [PMID 9852078, 33961781, 34079125]; SNAP47 (IntAct/BioGRID) [PMID 25416956, 34079125]; SND1 (BioGRID) [PMID 34079125]; SNX19 (BioGRID) [PMID 34079125]; SOAT1 (BioGRID) [PMID 34079125]; SPECC1 (BioGRID) [PMID 34079125]; SPTAN1 (BioGRID) [PMID 34079125]; SRP54 (BioGRID) [PMID 34079125].
STX4 interacts with SRPRA (BioGRID) [PMID 34079125]; SSR1 (BioGRID) [PMID 34079125]; STAM2 (BioGRID) [PMID 34079125]; STBD1 (BioGRID) [PMID 34079125]; STEAP3 (BioGRID) [PMID 34079125]; STIM1 (BioGRID) [PMID 34079125]; STIM2 (BioGRID) [PMID 34079125]; STT3B (BioGRID) [PMID 34079125]; STX10 (IntAct/BioGRID) [PMID 32296183, 34079125]; STX11 (IntAct/BioGRID) [PMID 32296183]; STX12 (IntAct/BioGRID) [PMID 25416956, 26186194, 28514442, 31515488, 32296183, 33961781 and 1 more]; STX16 (IntAct/BioGRID) [PMID 25416956, 32296183]; STX18 (BioGRID) [PMID 34079125]; STX1A (IntAct/BioGRID) [PMID 32296183]; STX1B (IntAct/BioGRID) [PMID 32296183]; STX2 (IntAct/BioGRID) [PMID 32296183]; STX3 (IntAct/BioGRID) [PMID 25416956, 29892012, 31515488, 32296183]; STX5 (IntAct/BioGRID) [PMID 25416956, 32296183, 34079125]; STX6 (IntAct/BioGRID/HPRD) [PMID 12853575, 21516116, 25416956, 26186194, 28514442, 32296183 and 2 more]; STX7 (IntAct/BioGRID) [PMID 21516116, 25416956, 26186194, 28514442, 32296183, 33961781 and 1 more]; STX8 (IntAct/BioGRID) [PMID 25416956, 32296183, 33961781]; STXBP1 (BioGRID) [PMID 12773094]; STXBP3 (IntAct/BioGRID) [PMID 12773094, 12832401, 28514442, 29360461, 33961781, 34079125]; STXBP4 (HPRD) [PMID 12855681]; STXBP5 (BioGRID/HPRD) [PMID 12832401, 34079125].
STX4 interacts with STXBP6 (IntAct/BioGRID/HPRD) [PMID 12145319, 28514442, 33961781]; SYAP1 (BioGRID) [PMID 34079125]; SYNE1 (BioGRID) [PMID 34079125]; SYNE2 (BioGRID) [PMID 34079125]; SYT1 (BioGRID) [PMID 10397765]; SYT4 (HPRD) [PMID 10397765]; SYT7 (HPRD) [PMID 7791877]; TACC1 (BioGRID) [PMID 34079125]; TACR1 (IntAct/BioGRID) [PMID 28514442, 33961781]; TBK1 (BioGRID) [PMID 34079125]; TCEANC (IntAct/BioGRID) [PMID 32296183]; TEX2 (BioGRID) [PMID 34079125]; TEX264 (BioGRID) [PMID 34079125]; TFRC (BioGRID) [PMID 34079125]; TMCC3 (BioGRID) [PMID 34079125]; TMCO1 (BioGRID) [PMID 34079125]; TMEM131 (BioGRID) [PMID 34079125]; TMEM171 (BioGRID) [PMID 26186194]; TMEM192 (BioGRID) [PMID 33961781]; TMEM199 (IntAct/BioGRID) [PMID 32296183, 34079125]; TMEM203 (IntAct/BioGRID) [PMID 32296183]; TMEM209 (BioGRID) [PMID 34079125]; TMEM214 (BioGRID) [PMID 34079125]; TMEM30B (IntAct/BioGRID) [PMID 28514442, 33961781]; TMEM51 (BioGRID) [PMID 34079125].
STX4 interacts with TMEM9 (BioGRID) [PMID 34079125]; TMPO (BioGRID) [PMID 34079125]; TMX1 (BioGRID) [PMID 34079125]; TMX4 (BioGRID) [PMID 34079125]; TNRC6A (BioGRID) [PMID 34079125]; TOP3B (BioGRID) [PMID 35748872]; TOR1AIP1 (BioGRID) [PMID 34079125]; TOR1AIP2 (BioGRID) [PMID 34079125]; TP53BP2 (BioGRID) [PMID 34079125]; TRAF3IP3 (IntAct/BioGRID) [PMID 32296183]; TRIM13 (BioGRID) [PMID 34079125]; TRIM67 (BioGRID) [PMID 36215168]; TRIP11 (BioGRID) [PMID 34079125]; TSPAN15 (IntAct/BioGRID) [PMID 26686862, 33961781]; TSPAN31 (BioGRID) [PMID 33961781]; TSPAN5 (IntAct) [PMID 26686862]; TTK (BioGRID) [PMID 34079125]; TXLNA (BioGRID/HPRD) [PMID 12558796]; TXLNB (BioGRID) [PMID 15184072]; TXLNG (HPRD) [PMID 15184072]; UACA (BioGRID) [PMID 34079125]; UBA52 (BioGRID) [PMID 34079125]; UBB (BioGRID) [PMID 34079125]; UBC (BioGRID) [PMID 34079125]; UBE2J1 (BioGRID) [PMID 34079125].
STX4 interacts with UBIAD1 (BioGRID) [PMID 34079125]; UBL4A (BioGRID) [PMID 23246001]; UBXN4 (BioGRID) [PMID 34079125]; UFL1 (BioGRID) [PMID 34079125]; UNC5B (BioGRID) [PMID 34079125]; USE1 (IntAct/BioGRID) [PMID 32296183, 34079125]; USP33 (BioGRID) [PMID 34079125]; UTRN (BioGRID) [PMID 34079125]; VAMP1 (IntAct/BioGRID) [PMID 8760387, 25416956, 32296183]; VAMP2 (IntAct/BioGRID/HPRD) [PMID 8760387, 8973549, 10194441, 10820264, 12517971, 12853575 and 5 more]; VAMP3 (IntAct/BioGRID/HPRD) [PMID 8973549, 10820264, 12130530, 12828989, 16189514, 25416956 and 3 more]; VAMP4 (IntAct/BioGRID/HPRD) [PMID 16189514, 25416956, 28514442, 32296183, 33961781]; VAMP5 (IntAct/BioGRID) [PMID 25416956, 30833792, 32296183, 33961781]; VAMP7 (BioGRID/HPRD) [PMID 12853575, 14993220, 34079125]; VAMP8 (IntAct/BioGRID/HPRD) [PMID 10820264, 12130530, 29360461]; VANGL1 (BioGRID) [PMID 34079125]; VANGL2 (BioGRID) [PMID 34079125]; VAPA (BioGRID/HPRD) [PMID 10820264, 34079125]; VAPB (BioGRID/HPRD) [PMID 10820264, 12651853, 34079125]; VEZT (BioGRID) [PMID 34079125]; VPS13A (BioGRID) [PMID 34079125]; VPS39 (IntAct) [PMID 34706264]; VPS45 (BioGRID) [PMID 34079125]; VRK2 (BioGRID) [PMID 34079125]; VTI1B (IntAct/BioGRID/HPRD) [PMID 12853575, 25416956, 32296183].
STX4 interacts with WDR41 (BioGRID) [PMID 34079125]; WDR44 (BioGRID) [PMID 34079125]; WDR6 (BioGRID) [PMID 34079125]; WLS (BioGRID) [PMID 34079125]; XPR1 (BioGRID) [PMID 34079125]; YES1 (BioGRID) [PMID 35271311]; ZC3HAV1 (BioGRID) [PMID 34079125]; ZDHHC5 (BioGRID) [PMID 34079125]; ZFPL1 (IntAct/BioGRID) [PMID 32296183]; ZNF273 (HPRD) [PMID 15184072]; ZW10 (BioGRID) [PMID 34079125].
STX4 is in a complex with SNAP23 (CORUM) [PMID 10961877, 12130530, 16920918]; VAMP1 (CORUM) [PMID 16920918]; VAMP2 (CORUM) [PMID 16920918]; VAMP3 (CORUM) [PMID 12130530]; VAMP7 (CORUM) [PMID 16920918]; VAMP8 (CORUM) [PMID 12130530].